Organism: Danio rerio
Source: Alliance of Genome Resources curated wild-type expression
Aspect: zebrafish anatomy

Genes expressed here (2):
- gata1a (GATA binding protein 1a): (Segmentation:10-13 somites, RNA in situ) PMID:24008197
- tal1 (T-cell acute lymphocytic leukemia 1): (Segmentation:10-13 somites, RNA in situ) PMID:24008197

Structure: circulating cell
A cell which moves among different tissues of the body, via blood, lymph, or other medium.
Identifier: ZFA:0009043
Synonyms: circulating cells
Parent terms: is a cell
